# adult abdominal ventral anterior medial (female) Mip neuron

Organism: Drosophila melanogaster
Source: Alliance of Genome Resources curated wild-type expression

Myoinhibitory peptide (Mip)-expressing neuron of the adult female that has its soma in a relatively ventral and medial location in the anterior abdominal neuromere (Jang et al., 2017). There are one or two of these cells per hemisphere in the female and there is no male equivalent (Jang et al., 2017). It has higher activity in virgin than mated females and its activity promotes mating receptivity (Jang et al., 2017).

Genes expressed here (1):
- Mip (Myoinhibiting peptide precursor): (adult stage, in situ reporter) PMID:29158481

Identifier: FBbt:00047538
Synonyms: vAM neuron; ventral abdominal medial neuron; ventral anterior medial neuron of the AG
Parent terms: is a abdominal neuron; is a adult myoinhibitory peptide neuron; is a female-specific neuron; is a adult VNC neuron
